PARP8 (Homo sapiens): relations recorded in curated interaction databases

PARP8 interacts with APEX1 (BioGRID) [PMID 28986522]; CSTA (IntAct/BioGRID) [PMID 24981860]; DCD (IntAct/BioGRID) [PMID 24981860]; EXOSC7 (IntAct/BioGRID) [PMID 24981860]; EXOSC9 (IntAct/BioGRID) [PMID 24981860]; GSK3A (BioGRID) [PMID 33961781]; HIF1AN (IntAct/BioGRID) [PMID 26972000]; HNRNPH1 (BioGRID) [PMID 26760575]; HTR6 (IntAct/BioGRID) [PMID 28298427]; PRMT3 (IntAct/BioGRID) [PMID 24981860]; PUS1 (BioGRID) [PMID 33961781]; YWHAB (IntAct/BioGRID) [PMID 24255178]; YWHAE (IntAct/BioGRID) [PMID 36931259]; YWHAG (IntAct/BioGRID) [PMID 28514442, 33961781, 36931259]; YWHAH (IntAct/BioGRID) [PMID 28514442, 33961781, 36931259]; YWHAQ (IntAct/BioGRID) [PMID 36931259]; YWHAZ (IntAct/BioGRID) [PMID 36931259].